# Bardet-Biedl syndrome 4

Organism: Rattus norvegicus
Source: Rat Genome Database disease ontology annotations
Evidence codes: ISO sequence orthology; ISS sequence or structural similarity

A Bardet-Biedl syndrome that has material basis in homozygous mutation in the BBS4 gene on chromosome 15q24.

Genes annotated directly (1):
- Bbs4 (Bardet-Biedl syndrome 4): ISO from CTD; ISO from OMIM; ISO from ClinVar PMID:11381270; 1 more

Identifier: DOID:0110126
Synonyms: BBS4; BBS4-related condition
Parent terms: is a Bardet-Biedl syndrome
